# autoinflammatory syndrome, familial, Behcet-like 1

Organism: Homo sapiens
Source: GenCC gene-disease validity submissions

Genes (1):
- TNFAIP3 (TNF alpha induced protein 3): strong (autosomal dominant, Labcorp Genetics (formerly Invitae)) PMID:26642243; strong (autosomal dominant, PanelApp Australia) PMID:26642243 PMID:31299923; supportive (autosomal dominant, Orphanet) PMID:26642243 PMID:30810840

Identifier: MONDO:0800045
